RB1CC1 (Homo sapiens): relations recorded in MSigDB transcription factor motif sets

RB1CC1 has its expression controlled by BACH1; CEBPA; E2F1; ELK1; ESR1; ESRRA; JUN; LEF1; MAZ; NFE2; NFE2L2; NR1H3; RXRB; TEF; ZEB1.